Gene set: Increased Body Length MP:0001257
Species: Mus musculus
Database: Enrichr library MGI Mammalian Phenotype Level 4 2024
Set type: genes associated with a phenotype
Resource: http://www.informatics.jax.org/

Genes (58):
a, Acbd5, Acot8, Ankrd26, Arhgap18, Arnt2, Cbx7, Cep19, Col1a1, Cpe, Dis3l2, Ebf4, Ecrg4, Esr2, Fgf21, Fgfr4, Fgl1, Gcg, Hdac11, Hltf, Il1r1, Irx6, Jarid2, Kdm4b, KIAA1217,
Lep, Lepr, Lingo2, Lrrc3, Lta, Lta4h, Lyz1, Mc4r, Med28, Mob1a, Nhp2, Npr3, Otp, Pnpla1, Pomc, Ppp1r3a, Rdh16, Rnd2, Rnf31, Sim1, Smg1, Acat2, Socs2, Spn, Sqstm1,
Stc2, Synm, Tnf, Trim8, Trpm6, Txndc2, Uso1, Zhx3
